Organism: Danio rerio
Source: FishEnrichr library GO Biological Process GeneRIF Predicted zscore
Set type: genes predicted for the term from their co-expression with genes already linked to it

Genes (72):
myo18aa, jam3b, dlst, aqp8a.1, msrb3, vclb, hspb11, cav1, gapdh, rnf207b, gna12a, trpv4, atp1a1a.1, mical2a, mef2ca, ppp2r3a, gas6, eng, dtnba, hspb7, foxo4, il6st, rbm24a, cdh5, mcamb,
myo18ab, ghrb, slc18a2, bmp10, nppa, gata4, uqcrb, nkx2-5, gata5, kcnh6a, myo1cb, popdc1, unc45b, actn2b, dusp6, popdc2, tpm4a, vdac2, lrrc39, avpr1aa, nppb, tnnt2a, fgf3, macf1a, tbx5a,
gata6, cdh2, pgk1, tmem88a, tgfb2, trim63a, tbx20, actc2, alcama, mustn1b, ldb3a, zeb1b, smyd1b, heg1, cap2, tgfb3, rock2a, notch1b, myo1ea, itga5, myh10, wnk1b

Gene list: regulation of cardiac muscle contraction by calcium ion signaling (GO:0010882)
